GAD Gene-Disease Associations
Organism: Homo sapiens
Source: Harmonizome
Gene-disease associations curated from genetic association studies

## arthritis, rheumatoid; chronic ulcerative colitis; colitis, ulcerative; crohn disease; crohn's disease; rheumatoid arthritis
disease cluster belonging to disease group immune (Genetic Association Database)
Genes: PADI4

## birth weight; hyperglycemia; pregnancy complications
disease cluster belonging to disease group metabolic (Genetic Association Database)
Genes: GCK

## optic nerve malformation
disease cluster belonging to disease group developmental (Genetic Association Database)
Genes: PAX6

## heart defects, congenital; heart septal defects, atrial; heart septal defects, ventricular
disease cluster belonging to disease group cardiovascular (Genetic Association Database)
Genes: NKX2-5

## esophageal neoplasms; helicobacter infections; oesophageal neoplasm; stomach neoplasms
disease cluster belonging to disease group cancer (Genetic Association Database)
Genes: HLA-DRB1

## dengue; dengue fever
disease cluster belonging to disease group infection (Genetic Association Database)
Genes: FCGR2A, HLA-A, HLA-B, HLA-C, HLA-DRB1

## glucose intolerance; obesity; polycystic ovary syndrome
disease cluster belonging to disease group metabolic (Genetic Association Database)
Genes: HP

## type 2 diabetes related glucose homeostasis trait
disease cluster belonging to disease group metabolic (Genetic Association Database)
Genes: IL1A

## intermittent claudication; peripheral vascular diseases
disease cluster belonging to disease group unknown (Genetic Association Database)
Genes: ITGB3, UGT1A1

## ahg deficiency disease; hemophilia a; hiv infections; [x]human immunodeficiency virus disease
disease cluster belonging to disease group hematological (Genetic Association Database)
Genes: HLA-B

## chronic renal failure; kidney diseases; kidney failure, chronic
disease cluster belonging to disease group renal (Genetic Association Database)
Genes: ACE

## carcinoma, squamous cell; leukoplakia, oral; lichen planus, oral; mouth neoplasms; precancerous conditions
disease cluster belonging to disease group cancer (Genetic Association Database)
Genes: TP53

## hyperhomocysteinemia; retinal vein occlusion
disease cluster belonging to disease group metabolic (Genetic Association Database)
Genes: MTHFR

## carotid artery distensibility
disease cluster belonging to disease group cardiovascular (Genetic Association Database)
Genes: ELN

## abruptio placentae; activated protein c resistance; placenta abruptio; pregnancy complications, hematologic; recurrence; thrombosis
disease cluster belonging to disease group reproduction (Genetic Association Database)
Genes: F5

## thyroid stimulating hormone
disease cluster belonging to disease group metabolic (Genetic Association Database)
Genes: HACE1, RAPGEF5

## breast neoplasms; dna damage; mammary neoplasms
disease cluster belonging to disease group cancer (Genetic Association Database)
Genes: BRCA1, BRCA2

## familial defective apolipoprotein b100.
disease cluster belonging to disease group metabolic (Genetic Association Database)
Genes: APOB

## infection; multiple myeloma; sepsis; systemic infection
disease cluster belonging to disease group infection (Genetic Association Database)
Genes: MBL2

## congenital hypothyroidism; thyroid dysgenesis
disease cluster belonging to disease group developmental (Genetic Association Database)
Genes: FOXE1

## asthma; prenatal exposure delayed effects; respiratory sounds
disease cluster belonging to disease group unknown (Genetic Association Database)
Genes: ADRB2, GSTP1

## chronic renal failure; kidney failure, chronic; myocardial infarction
disease cluster belonging to disease group renal (Genetic Association Database)
Genes: CLEC16A, LAMA3

## plasmatic pai-1 activity
disease cluster belonging to disease group metabolic (Genetic Association Database)
Genes: SERPINE1

## abortion, habitual; pregnancy complications, hematologic; thrombophilia
disease cluster belonging to disease group reproduction (Genetic Association Database)
Genes: F2, F5, MTHFR

## fragile x syndrome; fragile x syndromes
disease cluster belonging to disease group developmental (Genetic Association Database)
Genes: FMR1

## plasma endothelin-1 levels
disease cluster belonging to disease group metabolic (Genetic Association Database)
Genes: EDN1

## alcoholic liver diseases; alcoholism; liver diseases, alcoholic; pancreatitis, chronic
disease cluster belonging to disease group unknown (Genetic Association Database)
Genes: TNF

## low bone-mineral density and rapid postmenopausal bone loss
disease cluster belonging to disease group metabolic (Genetic Association Database)
Genes: NPPB

## mastocytosis, systemic
Genes: IL13, TET2

## sensitivity to beta(1)-adrenergic blockade
disease cluster belonging to disease group pharmacogenomic (Genetic Association Database)
Genes: ADRB1, GRK4

